microRNA set: Wnt Signaling
Species: Homo sapiens
Database: miEAA, miRPathDB WikiPathways mature

microRNAs (61):
- hsa-let-7a-3p
- hsa-miR-101-3p
- hsa-miR-135a-5p
- hsa-miR-138-1-3p
- hsa-miR-138-5p
- hsa-miR-145-5p
- hsa-miR-146a-5p
- hsa-miR-148a-3p
- hsa-miR-152-3p
- hsa-miR-154-5p
- hsa-miR-155-5p
- hsa-miR-16-1-3p
- hsa-miR-184
- hsa-miR-185-5p
- hsa-miR-193a-3p
- hsa-miR-195-5p
- hsa-miR-199a-5p
- hsa-miR-19a-3p
- hsa-miR-200a-5p
- hsa-miR-200b-3p
- hsa-miR-200b-5p
- hsa-miR-200c-3p
- hsa-miR-203a-3p
- hsa-miR-204-5p
- hsa-miR-216b-5p
- hsa-miR-29a-3p
- hsa-miR-29c-3p
- hsa-miR-30c-5p
- hsa-miR-34a-3p
- hsa-miR-365a-3p
- hsa-miR-369-3p
- hsa-miR-371a-3p
- hsa-miR-374b-5p
- hsa-miR-378a-3p
- hsa-miR-3936
- hsa-miR-429
- hsa-miR-4480
- hsa-miR-451a
- hsa-miR-4529-5p
- hsa-miR-4693-3p
- hsa-miR-4704-5p
- hsa-miR-4720-3p
- hsa-miR-487b-3p
- hsa-miR-488-5p
- hsa-miR-497-5p
- hsa-miR-532-3p
- hsa-miR-541-5p
- hsa-miR-548au-3p
- hsa-miR-5572
- hsa-miR-5692b
- hsa-miR-5692c
- hsa-miR-574-5p
- hsa-miR-625-3p
- hsa-miR-628-3p
- hsa-miR-6818-5p
- hsa-miR-7112-3p
- hsa-miR-7159-5p
- hsa-miR-744-5p
- hsa-miR-7706
- hsa-miR-891b
- hsa-miR-892b
